Organism: Drosophila melanogaster
Source: Alliance of Genome Resources curated wild-type expression
Further genes annotated only to more specific terms: 1140

Genes expressed here (1):
- bond (james bond): (adult stage, RT-PCR) PMID:26369287

Structure: female organism
Gonochoristic organism that can produce female gametes.
Identifier: FBbt:00007011
Parent terms: is a organism
Child terms with annotated genes: male genital primordium (female) (2); adult dorsal posterior Ilp7 (female) neuron (1); adult doublesex pC1 (female) neuron (1); adult doublesex pC2 (female) neuron (1); adult doublesex pCd (female) neuron (2); adult abdominal doublesex (female) neuron (4); female-specific anatomical entity (1136); vaginal plate opening inhibitory neuron (1); adult SMPad1 (female) lineage clone (1); adult CREa1 (female) lineage clone (1); female genital primordium (female) (2); adult fruitless aDT-d (female) neuron (1); adult fruitless aDT-e (female) neuron (1); adult fruitless aIP-b (female) neuron (1); adult fruitless aIP-c (female) neuron (1); adult fruitless aIP-d (female) neuron (1); adult fruitless aIP-e (female) neuron (1); adult fruitless aIP-g (female) neuron (1); adult fruitless aSP-b (female) neuron (1); adult fruitless aSP-f (female) neuron (2); adult fruitless aSP-g (female) neuron (3); adult fruitless aSP-h (female) neuron (1); adult fruitless aSP-i (female) neuron (1); adult fruitless pIP-a (female) neuron (1); adult fruitless pIP-e (female) neuron (3); adult fruitless pMP-a (female) neuron (1); adult fruitless pMP-b (female) neuron (1); adult fruitless pMP-c (female) neuron (1); adult fruitless pMP-e (female) neuron (3); adult fruitless pMP-f (female) neuron (2); adult fruitless pSP-b (female) neuron (1); adult fruitless vPR6 (female) neuron (1); adult fruitless aSP4 (female) neuron (2)
